Organism: Homo sapiens
Source: DisGeNET, all sources
Class: Disease or Syndrome

Score 0.1 to 0.3 (2):
ERBB2 USP6

Score below 0.1, mostly text-mined (77):
- ESR1 (estrogen receptor 1)
- CDK4 (cyclin dependent kinase 4)
- CYP19A1 (cytochrome P450 family 19 subfamily A member 1)
- ABCB6 (ATP binding cassette subfamily B member 6 (LAN blood group))
- ANBC (Aneurysmal bone cysts)
- ABCG2 (ATP binding cassette subfamily G member 2 (JR blood group))
- CDH11 (cadherin 11)
- PIK3CA (phosphatidylinositol-4,5-bisphosphate 3-kinase catalytic subunit alpha)
- COL1A1 (collagen type I alpha 1 chain)
- H3-3A (H3.3 histone A)
- H3-3B (H3.3 histone B)
- MYD88 (MYD88 innate immune signal transduction adaptor)
- PIK3CB (phosphatidylinositol-4,5-bisphosphate 3-kinase catalytic subunit beta)
- PIK3CD (phosphatidylinositol-4,5-bisphosphate 3-kinase catalytic subunit delta)
- PIK3CG (phosphatidylinositol-4,5-bisphosphate 3-kinase catalytic subunit gamma)
- RPE65 (retinoid isomerohydrolase RPE65)
- UVRAG (UV radiation resistance associated)
- TNFSF11 (TNF superfamily member 11)
- TP63 (tumor protein p63)
- TUBB4A (tubulin beta 4A class IVa)
- CKAP4 (cytoskeleton associated protein 4)
- PARP1 (poly(ADP-ribose) polymerase 1)
- ALB (albumin)
- BID (BH3 interacting domain death agonist)
- PRDM1 (PR/SET domain 1)
- CA2 (carbonic anhydrase 2)
- CALCA (calcitonin related polypeptide alpha)
- RUNX2 (RUNX family transcription factor 2)
- CD68 (CD68 molecule)
- CDK6 (cyclin dependent kinase 6)
- CFTR (CF transmembrane conductance regulator)
- CHUK (component of inhibitor of nuclear factor kappa B kinase complex)
- ABCC2 (ATP binding cassette subfamily C member 2)
- COL11A2 (collagen type XI alpha 2 chain)
- CTAA1 (cataract, anterior polar 1)
- CTSK (cathepsin K)
- CYP2D6 (cytochrome P450 family 2 subfamily D member 6 (gene/pseudogene))
- GBA1 (glucosylceramidase beta 1)
- GBP1 (guanylate binding protein 1)
- GDNF (glial cell derived neurotrophic factor)
- GRM1 (glutamate metabotropic receptor 1)
- IDH2 (isocitrate dehydrogenase (NADP(+)) 2)
- IGF1 (insulin like growth factor 1)
- IL2 (interleukin 2)
- KRT17 (keratin 17)
- LNPEP (leucyl and cystinyl aminopeptidase)
- MMP9 (matrix metallopeptidase 9)
- MYB (MYB proto-oncogene, transcription factor)
- NPR2 (natriuretic peptide receptor 2)
- P2RX7 (purinergic receptor P2X 7)
- PAFAH1B1 (platelet activating factor acetylhydrolase 1b regulatory subunit 1)
- PCNA (proliferating cell nuclear antigen)
- PGR (progesterone receptor)
- ABCB1 (ATP binding cassette subfamily B member 1)
- SERPINB6 (serpin family B member 6)
- PIM1 (Pim-1 proto-oncogene, serine/threonine kinase)
- SFSWAP (splicing factor SWAP)
- SOX2 (SRY-box transcription factor 2)
- SPARC (secreted protein acidic and cysteine rich)
- SS18 (SS18 subunit of BAF chromatin remodeling complex)
- TNFAIP3 (TNF alpha induced protein 3)
- TP53 (tumor protein p53)
- TTN (titin)
- VEGFA (vascular endothelial growth factor A)
- FGF23 (fibroblast growth factor 23)
- USP9X (ubiquitin specific peptidase 9 X-linked)
- TNFRSF11A (TNF receptor superfamily member 11a)
- HACD1 (3-hydroxyacyl-CoA dehydratase 1)
- CAP1 (cyclase associated actin cytoskeleton regulatory protein 1)
- SORBS1 (sorbin and SH3 domain containing 1)
- TBC1D1 (TBC1 domain family member 1)
- BRD4 (bromodomain containing 4)
- SMUG1 (single-strand-selective monofunctional uracil-DNA glycosylase 1)
- ITSN2 (intersectin 2)
- ANO1 (anoctamin 1)
- NLRP3 (NLR family pyrin domain containing 3)
- TEX46 (testis expressed 46)

Disease: Bone Cysts, Aneurysmal
UMLS: C0152244
